GO term: SNAP receptor activity
Species: Schizosaccharomyces pombe
Database: Gene Ontology annotations
Description: Acting as a marker to identify a membrane and interacting selectively with one or more SNAREs on another membrane to mediate membrane fusion.
Identifier: GO:0005484
Synonyms: SNARE
Parent terms: is a protein-macromolecule adaptor activity; part of fusogenic activity
Aspect: molecular function
Evidence codes: IBA biological aspect of ancestor; IEA electronic annotation; ISO sequence orthology; ISS sequence or structural similarity; TAS traceable author statement

Genes annotated directly (14):
- bos1 (SNARE protein Bos1): enables, IEA; ISO; IBA
- bet1 (SNARE protein Bet1): enables, ISS
- sft1 (SNARE protein Sft1): enables, ISO
- ufe1 (SNARE protein Ufe1): enables, ISS; IBA
- fsv1 (SNARE Stx8): enables, TAS PMID:14575697; IBA
- pep12 (SNARE Pep12): enables, TAS PMID:14575697; IBA
- tlg2 (SNARE protein Tlg2): enables, ISS; IBA
- vti1 (SNARE protein Vti1): enables, ISO; IBA
- psy1 (plasma membrane SNARE Psy1): enables, IEA; IBA
- ykt6 (SNARE protein Ykt6): enables, ISO; IBA
- vsl1 (SNARE protein Vam7): enables, ISO; IBA
- tlg1 (SNARE protein Tgl1): enables, ISS; IBA
- sec20 (SNARE protein Sec20): enables, IEA; ISS; IBA
- sec22 (SNARE protein Sec22): enables, IEA; IBA

Genes annotated directly: enables, IBA (5):
use1 syb1 gos1 sec9 sed5
